Organism: Mus musculus
Source: Enrichr library MGI Mammalian Phenotype 2017
Set type: genes associated with a phenotype

Genes (41):
Mboat7 Slc6a3 Padi4 Slc6a5 Qdpr Gcm2 Epas1 Adam17 Prmt3 Pip5k1a Sod1 Ift80 Bmyc Abcb6 Tbc1d4 Grhl2 Atm Nags Kit Mns1 Pde4dip Rock1 Nsun2 Crim1 Rab7
Rock2 Npc1 Arid3a Gnao1 Kat14 Dnd1 Cftr Hand1 Sgta Tent5a Akap9 F2 Plvap H3f3b Peli1 Shank3

Gene list: MP:0010831 lethality, incomplete penetrance
